GO term: rRNA import into mitochondrion
Species: Mus musculus
Database: Gene Ontology annotations
Description: The process in which a rRNA, ribosomal ribonucleic acid, transported from the cytosol into the mitochondrial matrix.
Identifier: GO:0035928
Parent terms: is a RNA import into mitochondrion; is a rRNA transport
Aspect: biological process
Evidence codes: IBA biological aspect of ancestor; IEA electronic annotation; ISO sequence orthology; ISS sequence or structural similarity

Genes annotated directly (3):
- Tst (thiosulfate sulfurtransferase, mitochondrial): involved in, ISS; IEA; ISO
- Mrpl18 (mitochondrial ribosomal protein L18): involved in, ISS; IBA; IEA; ISO
- Pnpt1 (polyribonucleotide nucleotidyltransferase 1): involved in, ISS; IEA; ISO
